SLC12A2-related autosomal dominant infantile-developmental delay-intellectual disability-sensorineural deafness syndrome
Homo sapiens, Orphanet rare diseases and associated genes

A rare form of SLC12A2-related developmental delay-intellectual disability-sensorineural deafness syndrome characterized by global developmental delay, mild to moderate intellectual disability, delayed, poor or absent speech, hypotonia with delayed or absent walking, bilateral sensorineural deafness, and autistic features. Variable features may include ventricular septal defect, tracheoesophageal fistula, hip dislocation, swallowing difficulties (that may require tube feeding), brain anomalies (including cortical dysplasia and agenesis of the corpus callosum) and spasticity.

Identifier: ORPHA:633024
Parent terms: is a SLC12A2-related developmental delay-intellectual disability-sensorineural deafness syndrome

Associated genes (1):
- SLC12A2 (solute carrier family 12 member 2): disease-causing germline mutation(s), PMID:32658972
